Organism: Mus musculus
Source: MSigDB 2026.2.Mm, GO biological process

Members (21):
Apoh, F11, F13a1, F13b, F2, F8, F9, Fbln1, Fga, Fgb, Fgg, Flna, Fn1, Gp1ba, Gp1bb, Gp5, Gp9, Itgb3, Klkb1, Pdia4, Thbs1

Gene set: GOBP_BLOOD_COAGULATION_FIBRIN_CLOT_FORMATION
blood coagulation, fibrin clot formation
Exact source: GO:0072378
